Compounds and their targets, Probes & Drugs
Organism: Homo sapiens

CI-987: PTGS2 (biochemical pActivity 5.33); PTGS1 (biochemical pActivity 5.03); ALOX5 (cellular pActivity 5.85)
LM1685: PTGS2 (biochemical pActivity 5.37; cellular pActivity 6.19)
PD218610: PTGS2 (biochemical pActivity 5.4)
PD181939: PTGS2 (biochemical pActivity 5.4); PTGS1 (biochemical pActivity 7.0)
ON-09310: PTGS2 (biochemical pActivity 5.41)
NEOLIGNAN 9-NOR-7,8-DEHYDRO-ISOLICARIN B: PTGS2 (biochemical pActivity 5.48)
PD218475: PTGS2 (biochemical pActivity 5.48); PTGS1 (biochemical pActivity 4.6; cellular pActivity 6.0)
PD218671: PTGS2 (biochemical pActivity 5.5)
PD181708: PTGS2 (biochemical pActivity 5.56); PTGS1 (biochemical pActivity 4.42)
CLEMATOMANDSHURICA SAPONIN A: PTGS2 (biochemical pActivity 5.58)
COX-1-IN-4: PTGS2 (biochemical pActivity 5.6); PTGS1 (biochemical pActivity 7.05)
PD180054: PTGS2 (biochemical pActivity 5.62); PTGS1 (biochemical pActivity 4.97); DHRS9 (biochemical pActivity 4.47)
PD179836: PTGS2 (biochemical pActivity 5.62); PTGS1 (biochemical pActivity 5.24)
PD218686: PTGS2 (biochemical pActivity 5.67)
PD182173: PTGS2 (biochemical pActivity 5.7)
PD196613: PTGS2 (biochemical pActivity 5.7)
Primin: PTGS2 (biochemical pActivity 5.72); PTGS1 (biochemical pActivity 4.72); ALOX5 (biochemical pActivity 5.86)
PD 138387: PTGS2 (biochemical pActivity 5.77)
PD185065: PTGS2 (biochemical pActivity 5.77); PTGS1 (biochemical pActivity 6.75)
PD228221: PTGS2 (biochemical pActivity 5.82); PTGS1 (biochemical pActivity 4.62); ALOX5 (cellular pActivity 6.42)
PD182566: PTGS2 (biochemical pActivity 5.83); PTGS1 (biochemical pActivity 7.3)
TROLOX: PTGS2 (biochemical pActivity 5.85); PTGS1 (biochemical pActivity 6.89); AMPC (biochemical pActivity 5.1)
PD229150: PTGS2 (biochemical pActivity 5.86)
PD179694: PTGS2 (biochemical pActivity 5.88); PTGS1 (biochemical pActivity 7.52)
WAY-347033: PTGS2 (biochemical pActivity 5.89)
PTUPB: PTGS2 (biochemical pActivity 5.89); EPHX2 (biochemical pActivity 9.05); AKR1C3 (cellular pActivity 4.8)
SULINDAC SULFIDE: PTGS2 (biochemical pActivity 5.92); PTGS1 (biochemical pActivity 5.72)
CAY10404: PTGS2 (biochemical pActivity 6.0)
BISFENAZONE: PTGS2 (biochemical pActivity 6.0)
PD181941: PTGS2 (biochemical pActivity 6.0); PTGS1 (biochemical pActivity 9.52)
PD085968: PTGS2 (biochemical pActivity 6.03); PTGES (biochemical pActivity 7.94)
Desmethyl etoricoxib: PTGS2 (biochemical pActivity 6.05; cellular pActivity 7.47); PTGS1 (cellular pActivity 4.72)
PD181943: PTGS2 (biochemical pActivity 6.1); PTGS1 (biochemical pActivity 8.52)
ML141 Analog: PTGS2 (biochemical pActivity 6.13); PTGS1 (biochemical pActivity 5.19)
L-748780: PTGS2 (biochemical pActivity 6.3)
Desmethyl Ketoprofen: PTGS2 (biochemical pActivity 6.3)
M5: PTGS2 (biochemical pActivity 6.34); PTGS1 (biochemical pActivity 5.01)
MOFEZOLAC: PTGS2 (biochemical pActivity 6.36); PTGS1 (inhibitor; biochemical pActivity 8.85; drug target); PDE3A (biochemical pActivity 4.89)
WAY-296740: PTGS2 (biochemical pActivity 6.47); PTGS1 (biochemical pActivity 4.12)
PD178941: PTGS2 (biochemical pActivity 6.48); PTGS1 (biochemical pActivity 4.9)
